defense response to fungus
Danio rerio, ZFIN single-gene phenotypes, by affected structure or process

Reactions triggered in response to the presence of a fungus that act to protect the cell or organism.

Identifier: GO:0050832
Synonyms: defence response to fungi; defence response to fungus; defense response to fungi
Parent terms: is a defense response; is a response to fungus
Aspect: biological process

Genes whose perturbation gives this phenotype (2):
- duox (dual oxidase): (process quality) i114Tg + MO1-duox + MO4-tp53 ZDB-PUB-131112-1
- irf8 (interferon regulatory factor 8): (process quality) WT + MO1-irf8 ZDB-PUB-140601-3
